# megakaryocyte cell line

Organism: Homo sapiens
Source: Harmonizome dataset TISSUES Text-mining Tissue Protein Expression Evidence Scores
Set type: tissue
Association: protein-tissue associations from automated text-mining of biomedical literature
Measurement: association by text-mining

Genes (197):
THPO, MPL, ITGA2B, NUDC, IL3, NFE2, PF4, MMRN1, GP6, KITLG, ITGB3, NBEAL2, SLC7A13, ZMAT3, VIPAS39, CSF2, TP53I3, JAK2, L3MBTL1, CD34, DUSP14, GP1BA, PHLDA3, GFI1B, VWF,
TUBB1, TRPC1, RAB32, GP9, VPS33B, INPP5A, CKS1B, CCND3, GTSE1, RGS18, SRC, SESN1, RAB38, ASH2L, FCGR2A, ITGA2, HLA-DPA1, RAP1A, DRAM1, GP5, PTPN6, PTK2B, RETREG1, CRKL, CIB1,
CD36, JAK3, IL11, GNAZ, IFNGR2, ELF4, IL6, SYK, PLK3, TRPC4, PTPRU, CSF2RA, TRPC6, P2RY2, MATK, FYN, RAB27B, CCNB1, LAMA4, PTPRG, CPB2, CBFA2T3, PDE6B, FERMT3, PCTP,
WAS, LYN, LAIR1, EPOR, SERPINB9, SP1, RRM2B, LGALS8, ITGAD, TRPM1, TBXAS1, F2R, TLN1, HADHB, CDA, HOXD11, PPBP, GATA2, WASF3, TUBB, UBE2D2, SRRM2, SH2B3, SELP, NFYA,
STAT3, RGS5, BUB1, MAP3K11, CCNB2, ACHE, RAP1B, RASD1, ZNF185, FLT3, CD53, SETD2, HBG2, PRP4K, FGF4, PTGS1, TLK1, FLNB, RUNX1, PTPN11, LRP8, COX5A, ITGA5, STK4, RBSN,
SLC2A1, CD63, PLK2, FN1, PTPN13, WRN, JAK1, MAP4K5, PRKD3, STAT1, TP53INP1, PLK4, RPS6KA1, YWHAQ, SRRM1, MX2, ITGA4, PREB, FURIN, THOP1, MST1, P2RY6, PCSK6, PLCG2, DIO3,
ACTA2, SRGN, RFC2, MT2A, POLDIP3, GLB1, TRPM7, CBS, AKT1, PTPRD, PTK2, PTGDS, GNLY, RAB27A, VIPR1, RHOB, ITPR3, RASA1, USF1, ITPR1, IL6R, CTTN, IL1A, DCK, TRPC3,
NR0B1, FAAH, PTGIR, ITGB2, FGFR3, PLCG1, ZFPM1, APPL1, IFNGR1, MYH9, STAT2, TFAP2A, EPHX2, HPGDS, LPAR5, TFF3, CTSA, STAT4, CCND1, VASP, TGFB1, GYPE
